Organism: Homo sapiens
Source: Harmonizome dataset TISSUES Experimental Tissue Protein Expression Evidence Scores
Set type: tissue
Association: protein-tissue associations by integrating evidence from experimental studies
Measurement: association by data aggregation

Genes (85):
RPL30, ARHGDIB, RPL36A, EEF2, RPS13, RPS11, RPS16, RPS15, RPS19, TMA7, LDHA, RPL41, RPL27A, RPLP2, RPLP1, RPLP0, NUP210L, PCLAF, RPS15A, NPM1, RPS18, TMSB4XP8, RPS5, RPS9, RPS8,
RPL28, RPL24, RPL27, RPL23, TPT1, RPS6, RPS7, SLC25A5, RPL14, RPL11, RPL19, PLEKHA7, FAU, HNRNPA2B1, CCND3, RPS27A, RPL10A, RPL32, CALM2, RPS23, RPS21, RPS28, RPS29, TMSB4X, RPL8,
RPL9, RPL6, RPS25, RPS24, ANP32B, RPL17P9, RPL18A, SNRPD2, TRBC1, TRBC2, YBX1, UBA52, RPL37A, RPL4, RPL5, CHCHD2P9, EEF1B2, RBFOX2, RPL37, EIF1, RPS3A, KIF23, RPL39, EIF3L, LONP1,
NONO, NOP53, RACK1, B2M, H3-5, H2AZ1, TMSB10, UBB, UBC, RPL34

Gene set: lymphoblastic leukemia cell line
Lymphocytic leukemia cell line characterized by an abnormal increase in the number of lymphoblasts. (BRENDA Tissue and Enzyme Source Ontology, BTO_0000739)
